Testosterone Deficiency
Homo sapiens, Harmonizome dataset DisGeNET Gene-Disease Associations

Link: https://www.disgenet.org/browser/0/1/0/C1963961
Set type: disease
Association: gene-disease associations curated from genetic association studies
Measurement: genetic association by data aggregation from genome-wide association and other genetic association studies

Genes (22):
- CETP (cholesteryl ester transfer protein)
- AGT (angiotensinogen)
- FGF23 (fibroblast growth factor 23)
- BEST1 (bestrophin 1)
- LEP (leptin)
- CYP19A1 (cytochrome P450 family 19 subfamily A member 1)
- LOC105371045
- AR (androgen receptor)
- DMD (dystrophin)
- CASP3 (caspase 3)
- SHBG (sex hormone binding globulin)
- HNF4A (hepatocyte nuclear factor 4 alpha)
- IGF1 (insulin like growth factor 1)
- SIRT1 (sirtuin 1)
- IL1A (interleukin 1 alpha)
- GDF15 (growth differentiation factor 15)
- CASP9 (caspase 9)
- EPO (erythropoietin)
- APOB (apolipoprotein B)
- IL1B (interleukin 1 beta)
- NES (nestin)
- INSL3 (insulin like 3)
